# Periodontal Ehlers-Danlos syndrome

Organism: Homo sapiens
Source: Orphanet rare diseases and associated genes

A rare type of Ehlers-Danlos syndrome characterized by childhood or adolescence onset of severe, intractable periodontitis, lack of attached gingiva, and presence of pretibial plaques. Additional manifestations are easy bruising, hypermobility mainly of the distal joints, skin hyperextensibility and fragility, abnormal scarring, recurrent infections, hernias, marfanoid facial features, acrogeria, and prominent vasculature.

Associated genes (2):
- C1S (complement C1s): disease-causing germline mutation(s) (gain of function), PMID:27745832
- C1R (complement C1r): disease-causing germline mutation(s) (gain of function), PMID:27745832

Identifier: ORPHA:75392
Parent terms: is a Ehlers-Danlos syndrome; is a Rare disease with odontological manifestation
